abnormal post-anaphase array
Schizosaccharomyces pombe, PomBase single-locus phenotype annotations

A physical cellular phenotype observed in the vegetative growth phase of the life cycle in which the amount, distribution, or morphology of all or part of the post-anaphase array of microtubules is abnormal.

Identifier: FYPO:0004316
Synonyms: abnormal post-anaphase array physical object quality during vegetative growth; abnormal post-anaphase microtubule array during vegetative growth
Parent terms: is a abnormal microtubule cytoskeleton during vegetative growth
Child terms with annotated genes: post-anaphase array absent from cell (7); mislocalized post-anaphase array (2); abnormal post-anaphase array morphology (3)

Genes whose perturbation gives this phenotype (1):
- ase1 (antiparallel microtubule cross-linking factor Ase1): ase1delta (deletion, microscopy) PMID:36980258

Further genes annotated to more specific terms (12):
alp7, mzt1, cdc14, mal3, mto1, cdc7, gtb1, bgs1, mto2, cdc12, cdc11, alp14
